Gene set: weakness
Species: Homo sapiens
Database: Harmonizome dataset GeneRIF Biological Term Annotations
Description: state of being infirm or less strong than normal (Mammalian Phenotype Ontology, MP_0000746)
Set type: biological term
Association: gene-biological term associations from literature-supported statements describing functions of genes
Measurement: association by literature curation

Genes (58):
- FMR1 (fragile X messenger ribonucleoprotein 1)
- MTM1 (myotubularin 1)
- LMNA (lamin A/C)
- BCL2 (BCL2 apoptosis regulator)
- FBN1 (fibrillin 1)
- DTNA (dystrobrevin alpha)
- CCL2 (C-C motif chemokine ligand 2)
- GJB1 (gap junction protein beta 1)
- ACTA1 (actin alpha 1, skeletal muscle)
- RYR1 (ryanodine receptor 1)
- CLCN1 (chloride voltage-gated channel 1)
- CACNA1S (calcium voltage-gated channel subunit alpha1 S)
- DMD (dystrophin)
- HSPB1 (heat shock protein family B (small) member 1)
- SLC2A1 (solute carrier family 2 member 1)
- BIN1 (bridging integrator 1)
- PON1 (paraoxonase 1)
- DCTN1 (dynactin subunit 1)
- DNAJB6 (DnaJ heat shock protein family (Hsp40) member B6)
- NF2 (NF2, moesin-ezrin-radixin like (MERLIN) tumor suppressor)
- DES (desmin)
- DRD2 (dopamine receptor D2)
- DRD4 (dopamine receptor D4)
- NEFL (neurofilament light chain)
- KCNJ11 (potassium inwardly rectifying channel subfamily J member 11)
- SNTB2 (syntrophin beta 2)
- FKRP (fukutin related protein)
- SLC16A2 (solute carrier family 16 member 2)
- VGF (VGF nerve growth factor inducible)
- CPT2 (carnitine palmitoyltransferase 2)
- RBCK1 (RANBP2-type and C3HC4-type zinc finger containing 1)
- DOK7 (docking protein 7)
- GNE (glucosamine (UDP-N-acetyl)-2-epimerase/N-acetylmannosamine kinase)
- DPAGT1 (dolichyl-phosphate N-acetylglucosaminephosphotransferase 1)
- KCNE3 (potassium voltage-gated channel subfamily E regulatory subunit 3)
- DYSF (dysferlin)
- MT-ATP6 (mitochondrially encoded ATP synthase 6)
- VCP (valosin containing protein)
- IGHMBP2 (immunoglobulin mu DNA binding protein 2)
- LTBP2 (latent transforming growth factor beta binding protein 2)
- TGFBR2 (transforming growth factor beta receptor 2)
- MYH7 (myosin heavy chain 7)
- ANO5 (anoctamin 5)
- TGFBR1 (transforming growth factor beta receptor 1)
- FLNC (filamin C)
- HOXA1 (homeobox A1)
- TPM2 (tropomyosin 2)
- MYOT (myotilin)
- HDAC1 (histone deacetylase 1)
- MATR3 (matrin 3)
- CACNA1A (calcium voltage-gated channel subunit alpha1 A)
- MT-ATP8 (mitochondrially encoded ATP synthase 8)
- PABPN1 (poly(A) binding protein nuclear 1)
- TK2 (thymidine kinase 2)
- SOD1 (superoxide dismutase 1)
- LAMA2 (laminin subunit alpha 2)
- ACHE (acetylcholinesterase (Yt blood group))
- IFNA2 (interferon alpha 2)
